Organism: Mus musculus
Source: MSigDB 2026.2.Mm, Mammalian Phenotype Ontology

Members (18):
- Ambp (alpha 1 microglobulin/bikunin precursor)
- Atp6v0c (ATPase, H+ transporting, lysosomal V0 subunit C)
- Bmi1 (Bmi1 proto-oncogene, polycomb ring finger)
- Cdc20 (cell division cycle 20)
- Cdk1 (cyclin dependent kinase 1)
- Cttn (cortactin)
- Ddx20 (DEAD box helicase 20)
- Dppa3 (developmental pluripotency-associated 3)
- Hmcn1 (hemicentin 1)
- Hsf1 (heat shock factor 1)
- Kmt5a (lysine methyltransferase 5A)
- Padi6 (peptidyl arginine deiminase, type VI)
- Racgap1 (Rac GTPase-activating protein 1)
- Rgs14 (regulator of G-protein signaling 14)
- Scarb1 (scavenger receptor class B, member 1)
- Skil (SKI-like proto-oncogene)
- Tle6 (transducin-like enhancer of split 6)
- Tyr (tyrosinase)

Gene list: MP_FAILURE_OF_ZYGOTIC_CELL_DIVISION
inability of a fertilized oocyte to initiate or complete early cell divisions
Exact source: MP:0003406
